microRNA set: GO0051726 regulation of cell cycle
Species: Homo sapiens
Database: miEAA, miRWalk GO mature

microRNAs (143):
- hsa-miR-424-5p
- hsa-miR-106a-5p
- hsa-miR-361-5p
- hsa-miR-22-3p
- hsa-miR-1229-3p
- hsa-miR-25-3p
- hsa-miR-151a-5p
- hsa-miR-200c-3p
- hsa-miR-130b-3p
- hsa-miR-222-3p
- hsa-miR-125b-5p
- hsa-miR-107
- hsa-miR-877-5p
- hsa-miR-181a-5p
- hsa-miR-342-3p
- hsa-miR-877-3p
- hsa-miR-140-5p
- hsa-miR-23b-3p
- hsa-miR-16-5p
- hsa-miR-20a-5p
- hsa-miR-372-3p
- hsa-miR-296-3p
- hsa-miR-92a-3p
- hsa-miR-615-3p
- hsa-miR-103a-3p
- hsa-miR-324-3p
- hsa-miR-760
- hsa-miR-137-3p
- hsa-miR-93-5p
- hsa-miR-484
- hsa-miR-550a-3p
- hsa-miR-423-5p
- hsa-miR-122-5p
- hsa-miR-195-5p
- hsa-miR-15b-5p
- hsa-miR-429
- hsa-miR-663a
- hsa-miR-335-5p
- hsa-miR-425-5p
- hsa-miR-365a-3p
- hsa-miR-130a-3p
- hsa-miR-1180-3p
- hsa-miR-1908-5p
- hsa-miR-504-5p
- hsa-miR-193b-3p
- hsa-miR-142-3p
- hsa-miR-96-5p
- hsa-miR-1301-3p
- hsa-miR-874-3p
- hsa-miR-204-5p
- hsa-miR-29a-3p
- hsa-miR-1-3p
- hsa-miR-30c-2-3p
- hsa-miR-374b-5p
- hsa-let-7c-5p
- hsa-miR-652-3p
- hsa-miR-24-3p
- hsa-miR-15a-5p
- hsa-miR-17-5p
- hsa-miR-106b-3p
- hsa-let-7d-5p
- hsa-miR-10b-5p
- hsa-miR-92a-1-5p
- hsa-miR-205-5p
- hsa-let-7e-5p
- hsa-miR-769-5p
- hsa-miR-34c-5p
- hsa-miR-148b-3p
- hsa-miR-183-5p
- hsa-miR-331-3p
- hsa-miR-186-5p
- hsa-miR-340-5p
- hsa-miR-130b-5p
- hsa-miR-542-5p
- hsa-miR-766-3p
- hsa-let-7d
- hsa-miR-203a-3p
- hsa-miR-449a
- hsa-miR-200a-3p
- hsa-miR-143-3p
- hsa-miR-154-5p
- hsa-miR-26b-5p
- hsa-miR-339-5p
- hsa-miR-141-3p
- hsa-miR-30a-5p
- hsa-miR-26a-5p
- hsa-miR-196b-5p
- hsa-miR-455-3p
- hsa-miR-19b-3p
- hsa-miR-192-5p
- hsa-miR-93-3p
- hsa-miR-106b-5p
- hsa-miR-7-5p
- hsa-miR-30c-5p
- hsa-miR-29b-3p
- hsa-miR-124-3p
- hsa-miR-320a-3p
- hsa-miR-155-5p
- hsa-miR-302a-3p
- hsa-miR-425-3p
- hsa-miR-3934-5p
- hsa-miR-744-5p
- hsa-miR-199a-5p
- hsa-miR-125a-5p
- hsa-miR-383-5p
- hsa-miR-449b-5p
- hsa-miR-210-3p
- hsa-miR-146a-5p
- hsa-miR-149-5p
- hsa-miR-1226-3p
- hsa-miR-32-5p
- hsa-miR-199a-3p
- hsa-miR-29c-3p
- hsa-miR-520h
- hsa-miR-940
- hsa-miR-519a-3p
- hsa-miR-9-3p
- hsa-miR-128-3p
- hsa-miR-221-3p
- hsa-let-7a-5p
- hsa-miR-34a-5p
- hsa-miR-34b-3p
- hsa-miR-374a-5p
- hsa-miR-215-5p
- hsa-miR-27a-3p
- hsa-miR-503-5p
- hsa-miR-101-3p
- hsa-miR-132-3p
- hsa-miR-296-5p
- hsa-let-7b-5p
- hsa-miR-10a-5p
- hsa-miR-99a-5p
- hsa-miR-18a-3p
- hsa-miR-375-3p
- hsa-miR-200b-3p
- hsa-miR-100-5p
- hsa-miR-34b-5p
- hsa-miR-1236-3p
- hsa-miR-18a-5p
- hsa-miR-324-5p
- hsa-miR-145-5p
- hsa-miR-21-5p
- hsa-miR-98-5p
